Organism: Homo sapiens
Source: Harmonizome dataset PFOCR Pathway Figure Associations 2024
Set type: pathway
Association: protein-pathway associations extracted from figures in published literature
Measurement: association by literature curation

Genes (23):
CLEC7A, INHBA, NPY2R, ESPN, ROBO3, SCIMP, HTRA4, PDE6B, ERICH5, STAC2, TMEM114, HELT, CA10, CXCL13, MOS, REG3G, PLA2G4D, ADAM33, ALPP, MYOCD, NAPSA, GPR174, PRSS22

Gene list: PMC11202056__F8
STRING pathway analysis depicting protein–protein interaction (PPI) networks (Pathway Figure Optical Character Recognition, )
Study: PMC11202056
Link: https://pfocr.wikipathways.org/figures/PMC11202056__F8.html
